# zinc ion binding (GO:0008270)

Organism: Caenorhabditis elegans
Source: WormEnrichr library Coexpression Predicted GO Molecular Function 2018
Set type: genes predicted for the term from their co-expression with genes already linked to it

Genes (51):
- pgk-1 (putative phosphoglycerate kinase)
- haf-9 (ABC-type antigen peptide transporter)
- F09E5.3 (Putative deoxyribose-phosphate aldolase)
- mpk-2 (Mitogen-activated protein kinase)
- gst-36 (putative glutathione S-transferase gst-36)
- tba-7 (Tubulin alpha chain)
- fut-1 (Alpha-(1,3)-fucosyltransferase fut-1)
- C46G7.1 (Ribonuclease kappa)
- haao-1 (3-hydroxyanthranilate 3,4-dioxygenase)
- pyp-1 (Inorganic pyrophosphatase 1)
- cyn-1 (Peptidyl-prolyl cis-trans isomerase 1)
- zip-3 (Transcription factor zip-3)
- R07E3.1 (Papain family cysteine protease;Pept_C1 domain-containing protein)
- Y32F6A.4 (Amino acid transporter transmembrane domain-containing protein)
- cah-4 (Alpha-carbonic anhydrase domain-containing protein)
- exc-15 (NADP-dependent oxidoreductase domain-containing protein)
- aat-6 (Amino acid transporter protein 6)
- tba-4 (Tubulin alpha chain)
- nlp-40 (Peptide P4)
- klo-1 (Glycoside hydrolase family 1 protein)
- zipt-2.2 (Zinc transporter ZIP3)
- F56F10.1 (Putative serine protease F56F10.1)
- oatr-1 (putative ornithine aminotransferase, mitochondrial)
- cri-2 (Putative metalloproteinase inhibitor tag-225)
- kat-1 (Acetyl-CoA acetyltransferase homolog, mitochondrial)
- got-1.2 (Aspartate aminotransferase, cytoplasmic)
- ipgm-1 (2,3-bisphosphoglycerate-independent phosphoglycerate mutase)
- spl-1 (Sphingosine-1-phosphate lyase)
- pgp-3 (Multidrug resistance protein pgp-3)
- twk-42 (Potassium channel domain-containing protein)
- gcst-1 (Aminomethyltransferase)
- pcp-1 (Putative serine protease pcp-1)
- ctsa-2 (Carboxypeptidase)
- gldc-1 (Glycine cleavage system P protein)
- hmit-1.3 (Proton myo-inositol cotransporter hmit-1.3)
- dhs-3 (Protein dhs-3)
- prdh-1 (Proline dehydrogenase 1, mitochondrial)
- vha-9 (putative V-type proton ATPase subunit F)
- gcp-2.1 (Glutamate carboxypeptidase 2 homolog)
- R09F10.1 (Papain family cysteine protease)
- gta-1 (putative 4-aminobutyrate aminotransferase, mitochondrial)
- cex-2 (Calexcitin-2)
- ctsa-3.1 (Serine carboxypeptidase ctsa-3.1)
- rhr-1 (Ammonium transporter AmtB-like domain-containing protein)
- ech-7 (putative enoyl-CoA hydratase, mitochondrial)
- haf-4 (ABC-type antigen peptide transporter)
- asg-2 (putative ATP synthase subunit g 2, mitochondrial)
- alh-6 (Aldehyde dehydrogenase domain-containing protein;L-glutamate gamma-semialdehyde dehydrogenase)
- C31H5.6 (BAAT/Acyl-CoA thioester hydrolase C-terminal domain-containing protein;BAAT/acyl-CoA thioester hydrolase protein)
- ugt-48 (Putative UDP-glucuronosyltransferase ugt-48)
- cpz-2 (cathepsin X)
